Organism: Homo sapiens
Source: DisGeNET, all sources
Class: Mental or Behavioral Dysfunction

Score 0.3 or more (80):
- SLC6A4 (solute carrier family 6 member 4)
- COMT (catechol-O-methyltransferase)
- HTR2A (5-hydroxytryptamine receptor 2A)
- S100B (S100 calcium binding protein B)
- BDNF (brain derived neurotrophic factor)
- HTR1A (5-hydroxytryptamine receptor 1A)
- CACNA1C (calcium voltage-gated channel subunit alpha1 C)
- GSK3B (glycogen synthase kinase 3 beta)
- NTRK2 (neurotrophic receptor tyrosine kinase 2)
- WFS1 (wolframin ER transmembrane glycoprotein)
- DISC1 (DISC1 scaffold protein)
- AANAT (aralkylamine N-acetyltransferase)
- ADCY2 (adenylate cyclase 2)
- ADD3 (adducin 3)
- GRK3 (G protein-coupled receptor kinase 3)
- ANK3 (ankyrin 3)
- CACNA1D (calcium voltage-gated channel subunit alpha1 D)
- CD47 (CD47 molecule)
- AKR1C4 (aldo-keto reductase family 1 member C4)
- NCAN (neurocan)
- DRD1 (dopamine receptor D1)
- DRD5 (dopamine receptor D5)
- GAD1 (glutamate decarboxylase 1)
- GAD2 (glutamate decarboxylase 2)
- GRIK2 (glutamate ionotropic receptor kainate type subunit 2)
- GRIK4 (glutamate ionotropic receptor kainate type subunit 4)
- GRIN2A (glutamate ionotropic receptor NMDA type subunit 2A)
- NR3C1 (nuclear receptor subfamily 3 group C member 1)
- GSK3A (glycogen synthase kinase 3 alpha)
- INS (insulin)
- ITIH1 (inter-alpha-trypsin inhibitor heavy chain 1)
- MAOA (monoamine oxidase A)
- MTHFR (methylenetetrahydrofolate reductase)
- NCAM1 (neural cell adhesion molecule 1)
- NDUFV2 (NADH:ubiquinone oxidoreductase core subunit V2)
- NTRK1 (neurotrophic receptor tyrosine kinase 1)
- PC (pyruvate carboxylase)
- PDE4B (phosphodiesterase 4B)
- SERPINA1 (serpin family A member 1)
- POMC (proopiomelanocortin)
- POU3F2 (POU class 3 homeobox 2)
- RELN (reelin)
- PVALB (parvalbumin)
- RPS6KA2 (ribosomal protein S6 kinase A2)
- SCN2A (sodium voltage-gated channel alpha subunit 2)
- SLC5A3 (solute carrier family 5 member 3)
- SNAP25 (synaptosome associated protein 25)
- SP4 (Sp4 transcription factor)
- SRPK2 (SRSF protein kinase 2)
- STK4 (serine/threonine kinase 4)
- TAC1 (tachykinin precursor 1)
- TACR1 (tachykinin receptor 1)
- TRPC3 (transient receptor potential cation channel subfamily C member 3)
- TRPM2 (transient receptor potential cation channel subfamily M member 2)
- TSHB (thyroid stimulating hormone subunit beta)
- BHLHE40 (basic helix-loop-helix family member e40)
- KMO (kynurenine 3-monooxygenase)
- FADS2 (fatty acid desaturase 2)
- ZNF592 (zinc finger protein 592)
- TRANK1 (tetratricopeptide repeat and ankyrin repeat containing 1)
- HDAC5 (histone deacetylase 5)
- CPLX2 (complexin 2)
- CPLX1 (complexin 1)
- NTNG1 (netrin G1)
- SHANK2 (SH3 and multiple ankyrin repeat domains 2)
- RIMS1 (regulating synaptic membrane exocytosis 1)
- SSBP2 (single stranded DNA binding protein 2)
- TENM4 (teneurin transmembrane protein 4)
- PLEKHO1 (pleckstrin homology domain containing O1)
- MRPS33 (mitochondrial ribosomal protein S33)
- ZCCHC2 (zinc finger CCHC-type containing 2)
- PACS1 (phosphofurin acidic cluster sorting protein 1)
- FSTL5 (follistatin like 5)
- STARD9 (StAR related lipid transfer domain containing 9)
- LMAN2L (lectin, mannose binding 2 like)
- NTNG2 (netrin G2)
- DIXDC1 (DIX domain containing 1)
- TPH2 (tryptophan hydroxylase 2)
- THSD7A (thrombospondin type 1 domain containing 7A)
- NPAS4 (neuronal PAS domain protein 4)

Score 0.1 to 0.3 (5):
- CLOCK (clock circadian regulator)
- ATP1A3 (ATPase Na+/K+ transporting subunit alpha 3)
- CAMK2A (calcium/calmodulin dependent protein kinase II alpha)
- ACE (angiotensin I converting enzyme)
- POLG (DNA polymerase gamma, catalytic subunit)

Score below 0.1, mostly text-mined (31):
- PTGS2 (prostaglandin-endoperoxide synthase 2)
- CRP (C-reactive protein)
- CUX1 (cut like homeobox 1)
- DRD2 (dopamine receptor D2)
- ENG (endoglin)
- GATA3 (GATA binding protein 3)
- GFAP (glial fibrillary acidic protein)
- HCLS1 (hematopoietic cell-specific Lyn substrate 1)
- IL1R1 (interleukin 1 receptor type 1)
- IL2RB (interleukin 2 receptor subunit beta)
- IL10 (interleukin 10)
- NGFR (nerve growth factor receptor)
- P2RX7 (purinergic receptor P2X 7)
- SERPINE1 (serpin family E member 1)
- PON1 (paraoxonase 1)
- POU6F1 (POU class 6 homeobox 1)
- PSMD9 (proteasome 26S subunit, non-ATPase 9)
- TCF3 (transcription factor 3)
- TNF (tumor necrosis factor)
- TNFRSF1B (TNF receptor superfamily member 1B)
- VGF (VGF nerve growth factor inducible)
- KHSRP (KH-type splicing regulatory protein)
- KL (klotho)
- PSIP1 (PC4 and SRSF1 interacting protein 1)
- FGF21 (fibroblast growth factor 21)
- SIGLEC7 (sialic acid binding Ig like lectin 7)
- ATF7IP (activating transcription factor 7 interacting protein)
- FAM20C (FAM20C golgi associated secretory pathway kinase)
- BICC1 (BicC family RNA binding protein 1)
- C20orf181 (chromosome 20 putative open reading frame 181)
- ECT (centralopathic epilepsy)

Disease: Depression, Bipolar
UMLS: C0005587
